Gene set: FTL
Species: Homo sapiens
Database: Harmonizome dataset NURSA Protein-Protein Interactions
Description: ferritin, light polypeptide. This gene encodes the light subunit of the ferritin protein. Ferritin is the major intracellular iron storage protein in prokaryotes and eukaryotes. It is composed of 24 subunits of the heavy and light ferritin chains. Variation in ferritin subunit composition may affect the rates of iron uptake and release in different tissues. A major function of ferritin is the storage of iron in a soluble and nontoxic state. Defects in this light chain ferritin gene are associated with several neurodegenerative diseases and hyperferritinemia-cataract syndrome. This gene has multiple pseudogenes. [provided by RefSeq, Jul 2008] (NCBI Entrez Gene Database, 2512)
Link: http://www.ncbi.nlm.nih.gov/gene/2512
Set type: interacting protein
Association: protein-protein associations by co-occurrence of proteins in complexes recovered using IP-MS
Measurement: protein complex by immuno-precipitation followed by mass spectrometry

Genes (1):
FTH1
